Set: PMC10349775-432 2022 4445 MOESM1 ESM.pdf-24-NFATC4 NFATC4
Species: Homo sapiens
Database: Enrichr library Rummagene transcription factors
Study: PMC10349775
Set type: gene sets mined from supplementary tables of open-access papers
Resource: https://rummagene.com/

Genes (64):
ACSS1, ADAM19, AMIGO2, ANKRD27, ANXA2, ANXA2P2, APBB1, ARPC1B, B3GALT4, BBC3, BCL9L, CALHM2, CYBA, DBNDD2, EID3, EML1, FRAS1, FSCN1, FUT1, FUZ, GPSM3, HIVEP3, IGF2, KCNQ4, LDHB,
LPAR2, LRRC4, MTHFD1L, MTHFD2, MYADM, NEURL3, NFKBID, NQO1, PDCD1, PIK3R5, PLEKHG6, PLEKHO1, PLXND1, PNMA1, PPM1M, PRKAR1B, PROCR, PTPRS, PYCARD, RAB3D, RGS9BP, RND2, SECTM1, SIRAL2, SIRPA,
SLC1A5, STK32C, SUB1, TET1, TLN1, TMEM106A, TMEM163, TRIM65, TUBA4A, VMO1, ZDHHC21, ZFAT, ZIC5, ZNF532
